Organism: Homo sapiens
Source: Harmonizome dataset CCLE Cell Line Gene CNV Profiles
Set type: cell line
Association: gene-cell line associations by copy number variation of gene across cell lines
Measurement: copy number variation by microarray

High copy number (97):
- RPL6 (ribosomal protein L6)
- OAS1 (2'-5'-oligoadenylate synthetase 1)
- OAS3 (2'-5'-oligoadenylate synthetase 3)
- RPH3A (rabphilin 3A)
- OAS2 (2'-5'-oligoadenylate synthetase 2)
- LHX5 (LIM homeobox 5)
- SDSL (serine dehydratase like)
- CFAP73 (cilia and flagella associated protein 73)
- SLC8B1 (solute carrier family 8 member B1)
- SDS (serine dehydratase)
- DRC10 (dynein regulatory complex subunit 10)
- RITA1 (RBPJ interacting and tubulin associated 1)
- DDX54 (DEAD-box helicase 54)
- PLBD2 (phospholipase B domain containing 2)
- TPCN1 (two pore segment channel 1)
- RASAL1 (RAS protein activator like 1)
- MAPKAPK5-AS1 (MAPKAPK5 antisense RNA 1)
- ADAM1A (ADAM metallopeptidase domain 1A (pseudogene))
- TBX5 (T-box transcription factor 5)
- TBX5-AS1 (TBX5 antisense RNA 1)
- ALDH2 (aldehyde dehydrogenase 2 family member)
- MEIS2 (Meis homeobox 2)
- TMEM116 (transmembrane protein 116)
- TBX3 (T-box transcription factor 3)
- ERP29 (endoplasmic reticulum protein 29)
- NAA25 (N-alpha-acetyltransferase 25, NatB auxiliary subunit)
- TRAFD1 (TRAF-type zinc finger domain containing 1)
- DTX1 (deltex E3 ubiquitin ligase 1)
- RBM19 (RNA binding motif protein 19)
- APAF1 (apoptotic peptidase activating factor 1)
- IKBIP (IKBKB interacting protein)
- SLC25A3 (solute carrier family 25 member 3)
- SNORA53 (small nucleolar RNA, H/ACA box 53)
- TMPO (thymopoietin)
- TMPO-AS1 (TMPO antisense RNA 1)
- HECTD4 (HECT domain E3 ubiquitin protein ligase 4)
- MAPKAPK5 (MAPK activated protein kinase 5)
- ACAD10 (acyl-CoA dehydrogenase family member 10)
- PTPN11 (protein tyrosine phosphatase non-receptor type 11)
- NOTCH1 (notch receptor 1)
- ZNF705G (zinc finger protein 705G)
- SH3KBP1 (SH3 domain containing kinase binding protein 1)
- AGBL1 (AGBL carboxypeptidase 1)
- GABPB1-IT1 (GABPB1 intronic transcript)
- MIR4712 (microRNA 4712)
- GABPB1-AS1 (GABPB1 antisense RNA 1)
- GABPB1 (GA binding protein transcription factor subunit beta 1)
- USP8 (ubiquitin specific peptidase 8)
- SPPL2A (signal peptide peptidase like 2A)
- USP50 (ubiquitin specific peptidase 50)
- TRPM7 (transient receptor potential cation channel subfamily M member 7)
- ZBED2 (zinc finger BED-type containing 2)
- CD96 (CD96 molecule)
- CCDC54 (coiled-coil domain containing 54)
- TMEM51 (transmembrane protein 51)
- DUBR (DPPA2 upstream binding RNA)
- CIP2A (cellular inhibitor of PP2A)
- NOX5 (NADPH oxidase 5)
- LINC00635 (long independently transcribed non-coding RNA 635)
- HHLA2 (HHLA2 member of B7 family)
- MYH15 (myosin heavy chain 15)
- IFT57 (intraflagellar transport 57)
- GTPBP8 (GTP binding protein 8)
- LINC00636 (long independently transcribed non-coding RNA 636)
- DZIP3 (DAZ interacting zinc finger protein 3)
- CD47 (CD47 molecule)
- SIDT1 (SID1 transmembrane family member 1)
- MIR4446 (microRNA 4446)
- SPICE1 (spindle and centriole associated protein 1)
- CFAP44-AS1 (CFAP44 antisense RNA 1)
- CFAP44 (cilia and flagella associated protein 44)
- RMP64 (ribonuclease MRP subunit p64)
- BBX (BBX high mobility group box domain containing)
- NAA50 (N-alpha-acetyltransferase 50, NatE catalytic subunit)
- USF3 (upstream transcription factor family member 3)
- PLCXD2 (phosphatidylinositol specific phospholipase C X domain containing 2)
- CD200R1L (CD200 receptor 1 like)
- CD200R1 (CD200 receptor 1)
- ATP6V1A (ATPase H+ transporting V1 subunit A)
- MIR567 (microRNA 567)
- C3orf52 (chromosome 3 open reading frame 52)
- GCSAM (germinal center associated signaling and motility)
- TAGLN3 (transgelin 3)
- TMPRSS7 (transmembrane serine protease 7)
- ABHD10 (abhydrolase domain containing 10, depalmitoylase)
- SLC35A5 (solute carrier family 35 member A5)
- ZDHHC23 (zDHHC palmitoyltransferase 23)
- CCDC191 (coiled-coil domain containing 191)
- PHLDB2 (pleckstrin homology like domain family B member 2)
- SLC9C1 (solute carrier family 9 member C1)
- BOC (BOC cell adhesion associated, oncogene regulated)
- CCDC80 (coiled-coil domain containing 80)
- BTLA (B and T lymphocyte associated)
- CD200 (CD200 molecule)
- ABI3BP (ABI family member 3 binding protein)
- ATG3 (autophagy related 3)
- GRAMD1C (GRAM domain containing 1C)

Low copy number (275):
AGAP4, WASHC2C, ECEL1P2, LRIT1, OS9, VTI1A, LINC00858, GPR15LG, GHITM, LRIT2, CDHR1, MIR346, WAPL, LENEP, FLAD1, LIN7A, FAM133DP, TMTC2, HNRNPA1P33, RGR, CCSER2, SH3TC1, GRID1, FAM25A, GLUD1,
OPN4, CRNKL1, ATXN2, SHLD2P3, GRID1-AS1, SMCO2, SNCG, ADIRF, MMRN2, NPY4R, CTNNA2, TBCD, CFAP61, AGAP11, PLPP4, LRRTM4, LIPN, BMPR1A, ANKRD22, DOCK1, ABCA11P, LIPJ, LIPF, LIPM, NEBL,
MINPP1, MIR4678, ZNF876P, ZNF141, TSPAN5, NF1, ZNF721, LDB3, SEC24D, ZNF732, MIR548G, PDE6B, PIGG, SYT15, GPRIN2, TMEM236, MIR511, RNLS, MRC1, SHLD2, POU6F2, PAPSS2, NETO1, LIPK, PLD5,
RYR2, ATAD1, CFL1P1, NUTM2A, MIP, SPRYD4, GLS2, CNPY2, PAN2, IL23A, APOF, STAT2, PRIM1, SNORD59B, SNORD59A, ATP5F1B, BAZ2A, PTGES3, NACA, TIMELESS, RBMS2, PA2G4, RAB5B, SUOX, ZC3H10,
RPL41, RNF41, MYL6, MYL6B, ESYT1, COQ10A, CS, NABP2, SLC39A5, CDK2, PMEL, DGKA, PYM1, MMP19, TAC3, ERBB3, RPS26, IKZF4, SMARCC2, HSD17B6, ANKRD52, DNAJC14, TMEM198B, ORMDL2, SARNP,
GDF11, RDH5, CD63, TMT1B, BLOC1S1-RDH5, ITGA7, BLOC1S1, NEMP1, NAB2, MYO1A, STAT6, COXFA4L2, MIR1228, SHMT2, STAC3, LRP1, NXPH4, R3HDM2, DTX3, ARHGEF25, SLC26A10P, B4GALNT1, ZBTB39, ACKR5, NUTM2D,
PXN-AS1, SIRT4, PLA2G1B, PXN, BICDL1, AMIGO2, OR6C75, OR6C65, OR6C2, OR6C76, OR2AP1, OR6C68, OR6C70, OR6C4, PIP4K2C, RDH16, ARHGAP9, INHBE, SDR9C7, MIR196A2, HOXC11, HOXC10, HOXC13-AS, HOXC13, HOXC12,
HOTAIR, CALCOCO1, TSFM, AVIL, RPLP0, RAB35, MSI1, METTL1, FAM245A, EEF1AKMT3, PCED1B, PCED1B-AS1, MBD6, DCTN2, MIR4698, OR9K2, OR6C3, INHBC, ATF7, NPFF, LOC100652999, TARBP2, PRR13, AMHR2, MAP3K12,
HOXC8, HOXC9, HOXC6, LOC100240734, LINC02381, HNRNPA1, NFE2, MIR3198-2, CBX5, COPZ1, MIR148B, AGAP2-AS1, CDK4, AGAP2, TSPAN31, MARS1, DDIT3, RPAP3, SP7, MIR26A2, SLC61A1, MIR4498, TRIAP1, COX6A1, SRSF9,
GATC, DYNLL1, NRAV, MARCHF9, ACADS, MLEC, MIR4700, UNC119B, GPR84, ITGA5, ZNF385A, GTSF1, ATP5MC2, GLI1, PCBP2, OR6C74, OR6C6, OR10A7, SP1, LOC100240735, SMUG1, MIR615, HOXC4, HOXC5, FLJ12825,
ENDOU, MYG1, PFDN5, AAAS, ITGB7, ZNF740, CSAD, RARG, CTDSP2, IGFBP6, LOC100506844, ATP23, ESPL1, POP5, RNF10, CABP1, KIF5A, MUCL1, GLYCAM1, NCKAP1L, PPP1R1A, PDE1B, DCD, LACRT, ZNF716

Set: GMS10
disease: glioblastoma (Cell Line Ontology, CLO_0003547)
